myalgia
Homo sapiens, Harmonizome dataset HPO Gene-Disease Associations

A tendency to experience muscle pain. (Human Phenotype Ontology, HP_0003326)

Link: http://compbio.charite.de/hpoweb/showterm?id=HP:0003326
Set type: phenotype
Association: gene-phenotype associations by mapping disease genes to disease phenotypes
Measurement: association by data aggregation

Genes (86):
- PTPN22 (protein tyrosine phosphatase non-receptor type 22)
- MT-TE (mitochondrially encoded tRNA glutamic acid)
- CTLA4 (cytotoxic T-lymphocyte associated protein 4)
- POLG2 (DNA polymerase gamma 2, accessory subunit)
- LDHA (lactate dehydrogenase A)
- TNXB (tenascin XB)
- CTNNB1 (catenin beta 1)
- MLX (MAX dimerization protein MLX)
- ENO3 (enolase 3)
- MT-TF (mitochondrially encoded tRNA phenylalanine)
- MVK (mevalonate kinase)
- MT-ND6 (mitochondrially encoded NADH dehydrogenase 6)
- DNA2 (DNA replication helicase/nuclease 2)
- IL12RB2 (interleukin 12 receptor subunit beta 2)
- TWNK (twinkle mtDNA helicase)
- MT-ND4 (mitochondrially encoded NADH dehydrogenase 4)
- TRAPPC11 (trafficking protein particle complex subunit 11)
- GLA (galactosidase alpha)
- NLRP3 (NLR family pyrin domain containing 3)
- HLA-B (major histocompatibility complex, class I, B)
- LPIN1 (lipin 1)
- IL10 (interleukin 10)
- MT-ND1 (mitochondrially encoded NADH dehydrogenase 1)
- LBR (lamin B receptor)
- PYGM (glycogen phosphorylase, muscle associated)
- HLA-DPB1 (major histocompatibility complex, class II, DP beta 1)
- TNFRSF1A (TNF receptor superfamily member 1A)
- SLC25A4 (solute carrier family 25 member 4)
- MT-CO3 (mitochondrially encoded cytochrome c oxidase III)
- PHKA1 (phosphorylase kinase regulatory subunit alpha 1)
- CCDC78 (coiled-coil domain containing 78)
- LPIN2 (lipin 2)
- HADHA (hydroxyacyl-CoA dehydrogenase trifunctional multienzyme complex subunit alpha)
- IL12B (interleukin 12B)
- NOD2 (nucleotide binding oligomerization domain containing 2)
- MYH7 (myosin heavy chain 7)
- CNBP (CCHC-type zinc finger nucleic acid binding protein)
- MT-TS1 (mitochondrially encoded tRNA serine 1 (UCN))
- CPT2 (carnitine palmitoyltransferase 2)
- IL23R (interleukin 23 receptor)
- STAT4 (signal transducer and activator of transcription 4)
- ZNF469 (zinc finger protein 469)
- SCN9A (sodium voltage-gated channel alpha subunit 9)
- CPOX (coproporphyrinogen oxidase)
- STING1 (stimulator of interferon response cGAMP interactor 1)
- RBCK1 (RANBP2-type and C3HC4-type zinc finger containing 1)
- PRTN3 (proteinase 3)
- MT-ND5 (mitochondrially encoded NADH dehydrogenase 5)
- MT-TS2 (mitochondrially encoded tRNA serine 2 (AGU/C))
- TRIM32 (tripartite motif containing 32)
- RYR1 (ryanodine receptor 1)
- DOLK (dolichol kinase)
- DNASE1L3 (deoxyribonuclease 1L3)
- MT-TQ (mitochondrially encoded tRNA glutamine)
- MT-TH (mitochondrially encoded tRNA histidine)
- HMBS (hydroxymethylbilane synthase)
- MYOT (myotilin)
- CAVIN1 (caveolae associated protein 1)
- CAV3 (caveolin 3)
- APC (APC regulator of Wnt signaling pathway)
- LMNA (lamin A/C)
- PRDM5 (PR/SET domain 5)
- MT-TL1 (mitochondrially encoded tRNA leucine 1 (UUA/G))
- DMD (dystrophin)
- SCN4A (sodium voltage-gated channel alpha subunit 4)
- TLR4 (toll like receptor 4)
- PNPLA2 (patatin like domain 2, triacylglycerol lipase)
- MT-CO1 (mitochondrially encoded cytochrome c oxidase I)
- HADHB (hydroxyacyl-CoA dehydrogenase trifunctional multienzyme complex subunit beta)
- PGAM2 (phosphoglycerate mutase 2)
- MEFV (MEFV innate immunity regulator, pyrin)
- CLCN1 (chloride voltage-gated channel 1)
- ACADVL (acyl-CoA dehydrogenase very long chain)
- NLRP12 (NLR family pyrin domain containing 12)
- ADA2 (adenosine deaminase 2)
- FKRP (fukutin related protein)
- FMR1 (fragile X messenger ribonucleoprotein 1)
- PDGFRA (platelet derived growth factor receptor alpha)
- MT-TW (mitochondrially encoded tRNA tryptophan)
- ANO5 (anoctamin 5)
- STIM1 (stromal interaction molecule 1)
- MT-TK (mitochondrially encoded tRNA lysine)
- MT-CO2 (mitochondrially encoded cytochrome c oxidase II)
- LEMD3 (LEM domain containing 3)
- C4A (complement C4A (Chido/Rodgers blood group))
- HSPG2 (heparan sulfate proteoglycan 2)
